Jund (jun D proto-oncogene, AP-1 transcription factor subunit) (part 2 of 6)
Mus musculus, UniBind robust binding sites

Method: ChIP-seq peaks with a well-placed motif match, within 1000 bases of a transcription start site; from most of the collection's experiments

Genes with a site, most supported first, continued:
ENSMUSG00000100529, Fam111a, Mamdc2, Hectd2, Pdcd11, Atp5mk, Gsto1, Dclre1a, Nhlrc2, Ccdc186, Ablim1, Arl5b, Nsun6, Dnajc1, Dph7, Man1b1, Med27, Rapgef1, Lrrc8a, ENSMUSG00000100747, Swi5, Golga2, Zbtb43, Rabepk, Mrrf,
Rbm18, Gm13474, Ppp6c, Phospho2, Cfap210, ENSMUSG00000081801, Gm13780, Cstf3, Qser1, Thbs1, Rpusd2, Bloc1s6, Bloc1s6os, Ciao1, Tmem127, Ttl, ENSMUSG00000087151, Tmem230, Mcm8, Trmt6, Plcb4, H13, Tm9sf4, Asxl1, 2500004C02Rik,
Stk4, Cse1l, Ube2v1, Mocs3, Dpm1, ENSMUSG00000093752, Rbis, ENSMUSG00000083388, Pgrmc2, Gm37854, Gm30074, Tsc22d2, Lekr1, ENSMUSG00000087902, Gatb, ENSMUSG00000085527, Etv3, Mef2d, Scamp3, Pmvk, Rps27, Chtop, Prune1, Ctss, Gm15444,
ENSMUSG00000106431, Bcl9, Pde4dip, Gm25199, Ptpn22, Cd53, Gstm5, 4933431E20Rik, Gm43010, Rpl34, Gm42997, Cyp2u1, ENSMUSG00000097761, Gm43724, Gm24728, ENSMUSG00000104903, Dnajb4, Srsf11, Rps20, Gm24016, Pnisr, Ube2j1, 4933421O10Rik, Ubap2, Tesk1,
ENSMUSG00000098518, Pakap, Ptbp3, ENSMUSG00000046145, ENSMUSG00000086413, Gm12602, I0C0044D17Rik, Jak1, Spata6, Mknk1, Dmap1, Kdm4a, Nfyc, Zc3h12a, Ago3, Zmym4, Epb41, Usp48, Vps13d, Clcn6, Srm, A430005L14Rik, Ssu72, Tmem240, 1500002C15Rik,
Vwa1, Pmpcb, ENSMUSG00000105987, Nup42, ENSMUSG00000085099, Abhd1, Eif2b4, Snx17, Gm43852, Sh3bp2, Grpel1, 2210406O10Rik, ENSMUSG00000106808, Gm40304, Gm43323, Nipal1, Srd5a3, Polr2b, Noa1, Cenpc1, 2010109A12Rik, Ccni, Rpl5, Gtpbp6, Ift81,
Vps37b, ENSMUSG00000106261, Ubc, Gm10382, Cct6a, Crcp, Rcc1l, B230377A18Rik, Lrwd1, Alkbh4, ENSMUSG00000090873, Gm42424, Snx8, Arpc1b, Zkscan14, Ubl3, Brca2, Gm4876, Gm29591, Cnot4, Gm38294, Repin1, Gm44965, Gpnmb, Hnrnpa2b1,
Cbx3, Hoxa1, Hotairm1, ENSMUSG00000098537, Nod1, Smarcad1, ENSMUSG00000088832, Rpia, Vamp5, Sh2d6, Gm44202, 2310069B03Rik, Tet3, Gm44012, Tprkb, Nat8f1, Mcm2, Arl8b, Srgap3, Gm44081, Washc2, 9530062K07Rik, Necap1, Eno2, Cops7a,
Nop2, Klra2, Magohb, Gm44958, Mgst1, ENSMUSG00000085658, Dnaaf3, Hspbp1, Isoc2a, Rps5, Prkd2, Calm3, Blvrb, Pld3, 2310022A10Rik, Yif1b, Zfp940, Gm26554, Uri1, Pop4, Gm28453, Zfp788, Ptov1, Gm2788, Fan1,
Tars3, Gm10974, Abhd2, ENSMUSG00000108387, Crtc3, Btbd1, Efl1, Saxo2, Gm44995, Gm45222, Crebzf, ENSMUSG00000052749, Tpp1, Mrpl17, Snord14a, Rps13, Gm44777, Lyrm1, Dcun1d3, Cdipt, Cdiptos, Mvp, Tbc1d10b, Fgfr2, Ctbp2,
Lrrc27, Stk32c, Gm45328, Echs1, Xab2, Pet100, ENSMUSG00000096957, Cul4a, Pcid2, Gm7669, Adam9, Eif4ebp1, Tti2, Snord13, Fgf20, Micu3, Mir7666, Aga, Psd3, Zfp866, Ell, Myo9b, Haus8, Colgalt1, Tpm4,
Ap1m1, Calr3, Gm45602, Dnajb1, Prkaca, Yju2b, Itfg1, Phkb, Cpne2, Cnot1, 4930513N10Rik, ENSMUSG00000110661, Tmem208, Fbxl9, Smpd3, Vps4a, Gm16208, Cmc2, Cenpn, Gm38379, Gins2, ENSMUSG00000097773, Snai3, Ankrd11, Gm26759,
Casp1, Fbxl12os, Gm48069, ENSMUSG00000097439, Kri1, Gm48127, Hinfp, Hmbs, Hyou1, ENSMUSG00000111088, Gm26306, Zpr1, Usp28, Sdhd, Timm8b, Snx33, Neil1, Adpgk, Kif23, ENSMUSG00000111232, ENSMUSG00000094201, Smad6, Tpm1, Rsl24d1, Snhg5,
Bcl2a1d, Gm37560, Slc9a9, Slc25a36, Cdv3, Pik3r4, Mapkapk3, Mon1a, 4930447F24Rik, Epm2aip1, Osbpl10, Wdr48, Gm2449, Zdhhc3, Exosc7, Ccr1, Usp9x, Fundc1, Wdr44, Emd, Fam3a, Rab39b, Gm25421, Tsc22d3, Ctps2,
Tmsb4x, Eya1, Gm38342, Gm38173, ENSMUSG00000102231, Cnot11, Stat4, Osgepl1, Gm28818, Ctdsp1, Ptprn, Mir6353, Eif4e2, Gm15373, Ugt1a6b, Ugt1a6a, Glrp1, Fam174a, Macir, Mir3473f, Tmem177, Adipor1, Gm24086, ENSMUSG00000097448, Ptgs2os2,
Rgl1, Gm28512, Mettl18, Firrm, Mgst3, Cd244a, Slamf8, Ifi211, Ifi203, Or10aa3, Mia3, Dusp10, 1700056E22Rik, Sertad4, Gm15867, Hivep2, Arfgef3, Gm32926, Bclaf1, ENSMUSG00000069713, Tspyl1, Gm16364, Cep57l1, Sesn1, Adamts14,
Smarcb1, Col6a1, Slc19a1, Ube2g2, Tmem259, Arhgap45, Hmg20b, Gm4924, Gm4799, Gm40723, Abtb3, Gm48195, Gm17745, ENSMUSG00000094523, Dusp6, ENSMUSG00000112544, Gm19233, Gm4065, Gns, Gm35696, Gm35865, Slc16a7, Dctn2, Stac3, Cs,
Rnf185, 8430429K09Rik, Lif, Gm11979, Zpbp, Spred2, ENSMUSG00000093168, Wdpcp, Mdh1, ENSMUSG00000085665, Sptbn1, Acyp2, Canx, Ppp2ca, Mir7671, Rapgef6, Ccdc69, Sh3bp5l, Guk1, Mprip, Alkbh5, Smcr8, B9d1, ENSMUSG00000060808, Sack1g,
Snord49b, Snord49a, 2410006H16Rik, Cntrob, Trappc1, Dvl2, Bacc1, Slc25a11, Rnf167, Scimp, Nlrp1b, Med31, 4930563E22Rik, Dph1, ENSMUSG00000109715, Suz12, Cct6b, Zfp830, Pex12, Ap2b1, Rad51c, Tex14, Mir142b, Mir142, Gm11496,
Mbtd1, Gm11541, Gm11592, Cdc6, Stat5b, Naglu, Coa3, Psme3, Ifi35, Nbr1, Tmem101, Gosr2, C130046K22Rik, ENSMUSG00000106014, Polg2, Gm11715, Unc13d, Endov, A930037H05Rik, Actg1, Hgs, Arl16, Pycr1, 5033421B08Rik, Gm48558,
Id2, ENSMUSG00000113669, Rsad2, Dus4l, Mettl28, Srp54a, Prorp, L2hgdh, Dmac2l, Trim9, ENSMUSG00000112945, Rab15, Fut8, Riox1, Gm26571, Gm47817, Gstz1, Pomt2, Spata7, Gm48381, Golga5, Adss1, Zfp386, Pfkp, Heatr1,
Gm11292, E2f3, Ripk1, Eef1e1, Jarid2, ENSMUSG00000097375, Gm37238, Cks2, Secisbp2, Gm48623, Cltb, Caml, Cxcl14, ENSMUSG00000021557, Tut7, ENSMUSG00000114354, Zfp58, Mrpl36, Ell2, ENSMUSG00000089827, Cetn3, ENSMUSG00000097793, ENSMUSG00000114372, Lhfpl2, Gm35215,
Kdg4, Slc30a5, Depdc1b, ENSMUSG00000090358, Gm48876, Pelo, Gm10734, Rarb, Gm48162, Ndst2, ENSMUSG00000114352, Appl1, ENSMUSG00000115120, Wdfy4, Gm49029, Mapk8, Lrp10, Psmb5, Mdp1, Kpna3, Fdft1, Elp3, Ptk2b, Bnip3l, Ppp2r2a,
Mir6539, Slc39a14, Gm4606, Lpar6, Gm49200, Akap11, Wbp4, ENSMUSG00000115366, Gm34589, ENSMUSG00000088749, Gm10389, Sub1, Laptm4b, ENSMUSG00000115715, Mir1907, Ext1, Zhx1, Gm29394, Gm22488, Fam91a1, Washc5, Nsmce2, Ccdc166, ENSMUSG00000088128, Zftraf1,
Txn2, Ift27, Gm49694, Cyth4, Gm10863, ENSMUSG00000089680, Lmf2, Chkb, ENSMUSG00000079242, Gm44502, Twf1, Gm49437, ENSMUSG00000116506, Lmbr1l, Gm49449, ENSMUSG00000095635, Gm37322, Gm15835, Anks3, Dnaaf8, Glyr1, Ubn1, ENSMUSG00000093897, Yars2, Mapk1,
Ube2l3, Snap29, Pi4ka, Dgcr6, Eif2b5, Rtp4, Gm15729, Wdr53, Fbxo45, ENSMUSG00000086324, Hcls1, Rabl3, Gtf2e1, Cd200r4, Gm15638, Pcnp, Nit2, ENSMUSG00000097876, Filip1l, Gm9584, Gm2349, App, ENSMUSG00000116582, Synj1, Ifngr2,
Ets2, ENSMUSG00000116644, Wdr27, 1600012H06Rik, ENSMUSG00000116940, Chd1, Gm5165, Lix1, 6330415G19Rik, Tbl3, Antkmt, Ergic1, Phf1, Anks1, Fkbp5, Tmem217, Wdr4, Gm50103, Pram1, Rab11b, ENSMUSG00000090952, H2-K2, H2-DMb2, Tnxb, Gm16181,
H2-Q7, Tnfrsf21, Slc29a1, Mad2l1bp, Zfp959, Yju2, Gm16712, Uhrf1, Ptprs, Safb2, Safb, Khsrp, Dennd1c, Rab31, Ankrd12, Ndufv2, Emilin2, Qpct, Thada, ENSMUSG00000117361, ENSMUSG00000117359, Thoc1, Ino80c, Sap130, Egr1,
Gm38182, Gm31019, Pggt1b, Dctn4, Pdgfrb, Pmaip1, Chmp1b, Gm50169, Cndp2, Rps6kb2, Pold4, Rbm4b, Brms1, Sf3b2, Gm50203, Gm50315, Ppp2r5b, Ubxn1, Fth1, Ms4a1, ENSMUSG00000086213, Tle4, Gcnt1, Rfx3, ENSMUSG00000114443,
Kif11, Chuk, Poll, Dpcd, Oga, Sufu, Slk, Smndc1, ENSMUSG00000117768, Tmem250, Adamts13, AA645442, Cercam, Phyhd1, Gpr107, D330023K18Rik, Sh2d3c, Fbxw2, Psmd5, Rab14, ENSMUSG00000086603, Baz2b, Gm13616, Fastkd1, Ppig,
Atf2, Fkbp7, Clp1, ENSMUSG00000080873, Mtch2, Hsd17b12, Ttc17, 2810002D19Rik, Fam98b, Pak6, Ncaph, Gm14009, Gm29010, ENSMUSG00000103532, Sec23b, Ralgapa2, Cst7, Apmap, Rbck1, Gss, ENSMUSG00000085010, Gm14224, ENSMUSG00000074629, Tti1, Rprd1b,
Ppp1r16b, Srsf6, Slpi, Ctsa, Neurl2, Rnf114, Spata2, ENSMUSG00000087684, Rab22a, Ppp4r1l-ps, Tcea2, ENSMUSG00000088004, Fabp4, Tbl1xr1, Phc3, Ndufb5, Mrpl47, Bbs7, Plk4, Gm30292, Gm5641, Rnf13, ENSMUSG00000036381, Gm3513, Fcrl1,
Pygo2, Dennd4b, Mir7014, Anp32e, Gm15471, ENSMUSG00000084760, St7l, Capza1, Dram2, Cept1, Slc72a1, Aimp1, Tbck, Slc39a8, Lmo4, Dnai3, Acadm, Lrrc40, Gm43362, Nsmaf, ENSMUSG00000086233, Nbn, Fbxl4, Aptx, Rpp25l,
Exosc3, Shb, Ccdc180, Coro2a, Tmem38b, Rad23b, Inip, Hdhd3, ENSMUSG00000087540, Haus6, ENSMUSG00000054351, Alg6, Txndc12, ENSMUSG00000073753, Pef1, Dhdds, Srrm1, Hmgcl, ENSMUSG00000101493, Plekhm2, 4930455G09Rik, Kif1b, Vamp3, Dnajc11, Gtpbp10,
Phtf2, Tmem60, Orc5, 6030443J06Rik, 5031425E22Rik, ENSMUSG00000096832, Insig1, Gm26608, Lmbr1, ENSMUSG00000097561, Mrpl33, Ncapg, 1600023N17Rik, ENSMUSG00000118495, Wdr19, Gm19619, Thap6, Rchy1, Mrpl1, Hnrnpd, Aff1, Spp1, Gm42793, Tmed5, Tmem175,
Gak, Gm35315, Ankle2, ENSMUSG00000104970, Tmem119, Selplg, Usp30, Mlec, Suds3, Oas3, Gm43069, Aldh2, Gm42879, Orai1, ENSMUSG00000106555, Gm15747, Gm42907, Gm32585, Gm6598, Gm42884, Lat2, Bud23, Dnajc30, Amz1, ENSMUSG00000097287,
Lmtk2, Mir7039, Ptcd1, Cpsf4, Zfp655, Rpl21, D5Ertd605e, ENSMUSG00000087647, Hmgb1, Bet1, Slc25a13, Met, Fam3c, Zfp800, Ube2h, 1700095J07Rik, Fam180a, Trbv31, Zfp212, Hpgds, Tgoln1, Pole4, Snrnp27, Ruvbl1, Eogt,
Uba3, ENSMUSG00000108185, Foxp1, Sumf1, Kdm5a, Spsb2, Cracr2a, 2310001H17Rik, C2cd5, Irag2, Etfrf1, Dnai7, Med21, Dennd5b, Ppp1r12c, Zfp444, Zscan18, Zfp324, Bbc3, Tmem160, Dact3, 9330104G04Rik, Ppp1r37, Apoe, Zfp180,
Rabac1, Dedd2, Lipe, Sptbn4, Hipk4, Map3k10, Psmc4, Rps16, ENSMUSG00000077711, Zfp420, Rbm42, Ccne1, Emc10, Garin5a, Snrnp70, Bax, E030018B13Rik, Selenos, Gm45081, Mef2a, ENSMUSG00000109329, Arrdc4, Fanci, Gm39043, Prss23,
Tmem126b, ENSMUSG00000109037, Gm15413, Alg8, Emsy, Mrpl48, Arap1, ENSMUSG00000109749, Psma1, Vps35l, Eef2k, Arhgap17, Lat, Spns1, Gm25579, Tlcd3b, Tmem219, Fbrs, Acadsb, Ikzf5, Mrgprf, Pex11g, Gm45412, Leprotl1, ENSMUSG00000110178,
Gm38414, Cyp4v3, Acsl1, Irf2, Tmem192, Yjefn3, Ifi30, ENSMUSG00000110575, Ankle1, Gtpbp3, Prmt9, Gipc1, Rfx1, C330011M18Rik, Calr, ENSMUSG00000087685, ENSMUSG00000003812, ENSMUSG00000118643, Tnpo2, Wdr83, Wdr83os, Snx20, Cyld, Zdhhc1, Dus2,
Ddx28, Atxn1l, Zfp1, Usp10, ENSMUSG00000092329, Slc7a5, ENSMUSG00000074052, Rnf166, Ctu2, Itgb1, Birc3, Slc36a4, Shfl, Mir199a-1, Tmem205, H2ax, ENSMUSG00000105072, Gm48853, Bcl9l, Gm47230, Jaml, Gm47957, Commd4, Cox5a, Edc3,
Stoml1, Snx1, Rab8b, Elovl5, Cgas, Cd109, Syncrip, C78334, Rnf7, ENSMUSG00000102097, Aste1, Nek11, Tlr9, Gmppb, Impdh2, Map4, Als2cl, Dlec1, Slc25a38, Rpsa, Nktr, Tcaim, Lars2, Gm2774, ENSMUSG00000110834,
Ppp2r3d, Praf2, Gripap1, Rpgr, 5730405O15Rik, Uxt, A230072C01Rik, Thoc2, Pola1, Fam90a1b, Apoo, Il2rg, ENSMUSG00000092463, Ogt, Ercc6l, Pgk1, Huwe1, Sms, Gm15261, Slco5a1, Bend6, ENSMUSG00000101223, Myo1b, Hibch, Clk1,
Cd28, Fastkd2, Mdh1b, Creb1, Xrcc5, Rpl37a, Prkag3, Glb1l, Stk16, Ap1s3, Slc16a14, Ptma, Gm15374, Arl4c, ENSMUSG00000088371, ENSMUSG00000101662, Gm28404, Gm37084, Eif2d, Rassf5, Ikbke, Elk4, Zbed6, Zc3h11a, ENSMUSG00000096712,
Lgr6, Elf3, Kif21b, Gm15850, Gm26979, Gm28501, Uchl5, Gm29170, Rgs18, ENSMUSG00000077516, Pla2g4a, ENSMUSG00000100954, Ncf2, Gm46246, Gm5532, Cep350, ENSMUSG00000102833, Soat1, Gm32391, Pogk, Gm37904, Gm10522, Gm37145, Slamf9, Ifi207,
Mir6904, Wdr26, ENSMUSG00000081214, Gm37069, Gm37074, Rps2-ps3, ENSMUSG00000097107, Med23, Ncoa7, Traf3ip2, Mfsd4b3-ps, ENSMUSG00000111131, Gm48671, ENSMUSG00000111171, Gm49339, Lilrb4b, Fabp7, Dnajb12, Sgpl1, Ppa1, ENSMUSG00000112267, Gm31763, 4930543I11Rik, Sumo3, Trpm2,
Gm16104, Tdg, Hal, Cep83, Cep83os, Gm48521, Ccdc59, Mettl25, Osbpl8, Nap1l1, Krr1, Glipr1, Zfc3h1, Lyz2, Gm38289, ENSMUSG00000112539, Il23a, Rab5b, Ormdl2, Sarnp, Smtn, Ccdc117, Mrps24, H2az2, ENSMUSG00000086839,
Purb, Eldr, Etaa1, ENSMUSG00000086468, Fgf18, Clint1, Lsm11, Slc36a2, Larp1, Mrpl22, Nlrp3, Natd1, Aldh3a2, Trim16, Gas7, ENSMUSG00000087058, Senp3, Tnfsf13os, Gps2, Ctdnep1, Elp5, ENSMUSG00000105100, Pelp1, Psmb6, Nlrp1a,
Rpa1, Smyd4, Dbil5, Gemin4, Unc119, Nos2, Gm17268, Ccl12, Gm48467, Lhx1, Dhx40, Mrps23, C030037D09Rik, Utp18, Rsad1, Abi3, Gngt2, Gm11534, Sp2, Cdk12, Gm12359, Casc3, Krtap4-25, Atp6v0a1, Rnd2,
Brca1, Lsm12, Mir6932, Gm11696, Fam20a, Sox9, Cdc42ep4, 1700092K14Rik, Btf3-ps13, Cd300ld, Cd300ld3, Nat9, Wbp2, Mir6935, Arhgdia, ENSMUSG00000102881, Metrnl, Dnajc27, Gm48774, ENSMUSG00000113093, Gm47705, Rnaseh1, Trappc12, Cog5, Lrrc72,
Gm10465, Cfl2, ENSMUSG00000113209, Arid4a, 3110056K07Rik, Syne2, Zbtb25, Zbtb1, Churc1, Tmem229b, Gm17194, Vti1b, Erh, Slc39a9, Gm49654, Gm47943, Zfp410, Gm47484, Galc, Gm47439, Psmc1, Ndufb1, Gm47650, Ppp2r5c, Gm19605,
Gm48405, Zbtb42, ENSMUSG00000094787, Rapgef5, ENSMUSG00000097009, Gm48783, Gng4, Aoah, Zscan12, Uqcrfs1, ENSMUSG00000114665, ENSMUSG00000114732, Hivep1, Ranbp9, Gm34466, Mylip, 5033430I15Rik, Atxn1, Nhlrc1, Card19, Sptlc1, Ctla2a, Gm49391, Gm47602, Habp4,
Uqcrb, Ramacl, Zfp595, Zfp729a, ENSMUSG00000114923, Clptm1l, ENSMUSG00000114125, Ccnh, Gm15907, Scamp1, ENSMUSG00000113631, Gm5086, ENSMUSG00000097828, ENSMUSG00000114282, Adamts6, Kif2a, ENSMUSG00000098836, ENSMUSG00000099323, ENSMUSG00000114775, Hmgcs1, Psmd6, ENSMUSG00000114586, Nudt13, Dnajc9, Chchd1,
ENSMUSG00000097577, Lrmda, Dcp1a, Rft1, Bap1, Phf7, Dnah1, Gm49217, Ptger2, Gm17173, Gm49307, Parp2, Rpph1, Or4e2, Trav6n-6, Dcaf11, ENSMUSG00000053588, Psme2, Rnf31, Tgm1, Cbln3, Khnyn, Pspc1, Xpo4, ENSMUSG00000090881,
Phf11b, Gm26225, Extl3, Lgi3, Dok2, Med4, Lcp1, Gm49001, 4930432J09Rik, Gpr183, Rimoc1, Gm2093, Amacr, ENSMUSG00000115641, Atp6v1c1, ENSMUSG00000115230, Gm49254, Taf2, Zfp572, ENSMUSG00000101167, Sla, ENSMUSG00000099958, Exosc4, Slc39a4, Zfp7,
Gm49527, Apol7a, Gga1, Csnk1e, Sack1f, ENSMUSG00000086424, Hdac10, Ddx23, Lima1, Gm49494, Prr13, Map3k12, Copz1, Coro7, Gm25805, Ciita, Clec16a, Socs1, Zc3h7a, Mpv17l, Pdxdc1, ENSMUSG00000098652, Ess2, AA914427, Fam131a,
Eif4a2, A230028O05Rik, Lrrc15, Atp13a3, Senp5, Pak2, Tfrc, Kpna1, Wdr5b, Arhgap31, Gm15591, Cd47, Nfkbiz, Nxpe3, Cep97, Btg3, Tiam1, Il10rb, Gm49626, Mrps6, Slc5a3, Gm49711, Psmg1, Snx9, Tulp4,
Mpc1, Airn, Gm50433, Snord60, Rab26os, Nherf2, Clcn7, Ciao3, Rab40c, Smim29, Gm49801, Zfp523, Srsf3, Gm16196, Pi16, Tmem217b, Ccdc167, ENSMUSG00000117434, Zfp871, ENSMUSG00000091968, Snord52, Hspa1l, Hspa1a, D17H6S53E, Gm20522,
Ddr1, ENSMUSG00000086867, ENSMUSG00000092219, Cnpy3, Trem2, Zfp119a, Ebi3, Mir6977, Dus3l, Alkbh7, C3, Ltbp1, Heatr5b, ENSMUSG00000117375, Cdkl4, Gm19689, Ttc7, 4833418N02Rik, Npc1, ENSMUSG00000117573, Impact, Taf4b, Rnf138, Slc39a6, Map3k2,
Bin1, Fam13b, Ube2d2a, Cystm1, Ankhd1, Arap3, Dele1, 1700086O06Rik, Arhgap26, Yipf5, Lars1, ENSMUSG00000088804, Lox, Csnk1g3, ENSMUSG00000118153, Rps14, Slc26a2, Malt1, Poli, F830208F22Rik, Nfatc1, Tcirg1, Ndufs8, Kdm2a, Peli3,
ENSMUSG00000098986, Neat1, ENSMUSG00000043488, Mrpl49, Fau, Gm50151, Esrra, Plaat5, Eml3, Rom1, Gm50343, Ms4a7, Ms4a6d, Cep78, C130060C02Rik, Gda, Tjp2, ENSMUSG00000117964, 9130016M20Rik, Lipn, Stambpl1, Cpeb3, Hhex, Myof, Blnk,
Zdhhc16, Exosc1, Mms19, Pi4k2a, Hps1, Gm16244, Kazald1, Cuedc2, Wbp1l, As3mt, 4833407H14Rik, Gm37851, 8030442B05Rik, Nebl, 4930447M23Rik, Otud1, Med22, Rpl7a, Urm1, Kyat1, Ntmt1, Ciz1, Gm37169, Gm13556, ENSMUSG00000086578,
ENSMUSG00000109667, ENSMUSG00000086813, Itprid2, Ctnnd1, Spi1, Dgkz, Duoxa1, Itpripl1, Tmem87b, Ckap2l, Gm14023, Il1a, ENSMUSG00000086637, Ptpra, Lzts3, Siglec1, Adissp, ENSMUSG00000087405, ENSMUSG00000082044, Tmx4, Flrt3, Thbd, Sdcbp2, Procr, Cnbd2,
Manbal, Tgm2, Tox2, Arfgef2, Adnp, Pfdn4, Gm16796, Aurka, Cstf1, Slco4a1, ENSMUSG00000084033, Il7, Ccna2, ENSMUSG00000102715, Rab33b, Gm38160, Gm10293, Nhlrc3, Tm4sf1, Gmps, Mir8120, ENSMUSG00000103620, Mfsd1, Fhdc1, Cd1d2,
Mettl25b, Isg20l2, Cct3, Tsacc, Gm37584, Ubqln4, Zbtb7b, Atp8b2, Sprr1a, Rfx5, Vps72, Ctsk, Tars2, Aph1a, H2ac18, Gm20634, Lix1l, Chd1l, Gm43075, Gm43135, Nras, Gm15986, Cttnbp2nl, Gm43070, Lamtor5,
Gstm1, Prpf38b, Gm9889, Gm29736, Snx7, Alg14, Gm42994, Gm43351, Cenpe, Cisd2, Gm9408, ENSMUSG00000106439, H2az1, ENSMUSG00000105676, Trmt10a, Mttp, Gm16325, 4930555A03Rik, Virma, Tmem67, Osgin2, Gm37355, Wwp1, Atp6v0d2, Pnrc1,
ENSMUSG00000082649, Aco1, Dctn3, ENSMUSG00000096974, Rusc2, Zbtb5, Stra6l, Alg2, Sec61b, Abca1, Snx30, Slc31a1, Fkbp15, Rnf183, Rgs3, ENSMUSG00000085223, Tmem268, Hacd4, Wincr1, Cdkn2b, Caap1, Gm12681, 0610043K17Rik, 8030443G20Rik, Rnf11,
Faf1, Efcab14, Gpbp1l1, Ccdc17, C530005A16Rik, Eif2b3, Hyi, Slc2a1, Mfsd2a, Mtf1, Bsdc1, Tmem234, Eif3i, Ptp4a2, Gm23845, Laptm5, Mecr, Snora73a, Snhg3, Ptafr, Eya3, Smpdl3b, Cep85, Pafah2, Micos10,
4930515B02Rik, Necap2, Dnajc16, Casp9, Mfn2, Mtor, Rere, Park7, Wdr46-ps, Cyp51, Gm42660, Fgl2, Fam185a, Ccdc146, Tomm7, Hycc1, Mir671, Slc35f6, Mir5625, Gm9924, Gm43660, Maea, Fam53a, D5Ertd579e, Gm7854,
Gm7882, Tlr6, Gm43628, ENSMUSG00000106768, Rbm47, Gm43772, Utp3, Cxcl2, Scarb2, Gm42602, Gm42601, Gm33370, Gm33100, ENSMUSG00000089809, Wdfy3, ENSMUSG00000106492, Arhgap24, Btbd8, Pitpnb, ENSMUSG00000099219, Gm27680, ENSMUSG00000085713, Ficd, Gltp, Prkab1,
Spring1, Rnft2, ENSMUSG00000086847, Ppp1cc, Tctn1, Diablo, Hcar2, Denr, Ogfod2, ENSMUSG00000085433, Chchd2, Gusb, ENSMUSG00000106691, Limk1, Mettl27, Gm42731, Ccl24, ENSMUSG00000106478, Pilrb1, Chlsn, Micall2, Trrap, ENSMUSG00000106674, Thsd7a, D830026I12Rik,
Cav1, ENSMUSG00000098525, Rbm28, Garin1b, Nup205, Tbxas1, 8030453O22Rik, Adck2, Trbv1, Gm38276, Cul1, ENSMUSG00000052241, Malsu1, ENSMUSG00000081872, Ppm1k, Herc6, Gm26628, Gm17034, Rtkn, Stambp, Nagk, Pcyox1, Nfu1, ENSMUSG00000108120, H1f10,
Gm5577, ENSMUSG00000106591, Gm44204, Slc25a26, Gm44045, Gm44116, Shq1, Emc3, Fancd2, ENSMUSG00000092625, Depp1, Rad52, ENSMUSG00000097831, Bcl2l13, ENSMUSG00000108125, Aicda, Clec4e, Cdca3, Usp5, Gpr162, Ing4, Gm44597, Mir7045, Mrpl51, Ncapd2,
4930417O13Rik, Ccnd2, Tspan9, Clec7a, Tmem52b, Gm44182, Bcl2l14, ENSMUSG00000082691, Eps8, Strap, Gm44086, Stk38l, Cnot3, ENSMUSG00000085039, Pira12, Lilra6, Lair1, Leng9, Gm15931, Zfp28, Ppp1r13l, Relb, Apoc2, Cadm4, Irgq,
Xrcc1, Zfp574, ENSMUSG00000108523, Ggn, 1700020L13Rik, Wdr62, Tyrobp, Sbsn, Cd22, Lsr, Fam187b, Gpi1, ENSMUSG00000097509, 2610021A01Rik, Cd33, Klk1b11, Gm45135, Klk1b12-ps, Gm44646, Napsa, Slc6a21, ENSMUSG00000108950, Gas2, Gm27252, ENSMUSG00000109039,
Rlbp1, Ap3s2, ENSMUSG00000097699, Prc1, Blm, 2900076A07Rik, Zfand6, Gm44704, Ankrd42, Gm37008, Pak1, Tsku, Rab6a, P2ry6, Atg16l2, ENSMUSG00000110195, Clpb, Anapc15, Trim30c, Gm45885, Gm45667, Arfip2, ENSMUSG00000089847, Gm45799, ENSMUSG00000081911,
Eif3f, Rpl27a, Nrip3, Dennd5a, Ampd3, Gm15500, Rbbp6, ENSMUSG00000108452, Katnip, Gtf3c1, Bola2, Mapk3, Gm21984, Rnf40, Cfap119, Zfp629, Zfp696, Gm44674, Ate1, Fam53b, Mgmt, Ppp2r2d, Mapk1ip1, Fuom, Mtg1,
Ifitm6, Gm10575, Dusp8, ENSMUSG00000109958, Kcnq1ot1, Gm16180, Ing1, Xkr5, Polb, Tm2d2, Gm10689, Gm45238, Hgsnat, ENSMUSG00000087981, Gsr, 5430403N17Rik, Gm16192, Gm16675, Rwdd4a, Neil3, Gm45242, Marchf1, Zfp963, Cope, Ddx49,
Kxd1, Lrrc25, Pik3r2, ENSMUSG00000100691, Ccdc124, Mvb12a, Zfp617, 1700030K09Rik, Gm30329, Smarca5, Tbc1d9, ENSMUSG00000074228, Mir27a, Mir24-2, Mir23a, Gm26532, Mir3074-2, Ier2, Lyl1, Gpt2, Nod2, Gm7418, Got2, Cmtm3, Rrad,
Gm33023, Cenpt, Dpep2, Nfatc3, ENSMUSG00000054069, Cmtr2, Adat1, Gcsh, Fsaf1, Gnpat, Gm48674, Mmp8, Cep57, Fam76b, Mre11a, Ankrd49, Qtrt1, Gm16853, Ccdc159, ENSMUSG00000111856, Gm27201, Stt3a, Gm26787, Slc37a2, Gm48081,
Msantd2, Or8g2, Gramd1b, ENSMUSG00000096114, Arcn1, Nxpe1-ps, Ddx10, Idh3a, ENSMUSG00000103486, Gm5122, Gm36033, Rpl4, Zwilch, Plekho2, Aph1b, Ice2, Gtf2a2, Aqp9, Fbxo9, Gm22830, Gm10634, Mthfsl, Xrn1, ENSMUSG00000097777, Gk5,
Ppp2r3a, Alas1, Gm33564, Poc1a, Cish, Rbm5, Ip6k1, 4930535L15Rik, Ip6k2, Uqcrc1, Camp, Elp6, Prss50, Mlh1, Ubp1, Fbxl2, Ccr4, Cnot10, 5830454E08Rik, Gm47097, Gm26797, 1110059G10Rik, Kif15, Gm47159, Lztfl1,
Fyco1, 2010315B03Rik, Ccdc22, Gm36995, Cfp, Hprt1, AW822252, Ints6l, Mamld1, Mtm1, Rpl10, Fam50a, ENSMUSG00000015290, Slc10a3, Dmd, Yipf6, Tlr13, P2ry10b, Diaph2, Rpl36a, Armcx6, Tceal8, Morf4l2, Rbbp7, Ap1s2,
Lactb2, Gm37127, Kansl3, Mrpl30, Mitd1, Creg2, ENSMUSG00000084817, Gm28151, Nabp1, Stk17b, Gm37863, Ppil3, Nif3l1, Fam117b, ENSMUSG00000088973, Klf7, Ccnyl1, 2810408I11Rik, Idh1, ENSMUSG00000094655, ENSMUSG00000094050, Tuba4a, Speg, Agfg1, Pid1,
Sp140, Hjurp, Hdac4, Bcl2, Tmem37, Gm37510, Zranb3, R3hdm1, Mdm4, Gm29257, Nek7, Gm18553, Ro60, Qsox1, Prdx6, Vamp4, Gm16548, Tomm40l, Mir7683, Ifi209, Fh1, Ephx1, Gm38161, Mtrf1l, Ulbp1,
Pcmt1, Ppil4, Ginm1, Zc3h12d, Tab2, Gm48614, Gm48281, Rab32, Nhsl1, Hbs1l, Mir6905, Calhm6, Rev3l, Traf3ip2os1, Ostm1, ENSMUSG00000112843, Gcc2, Lims1, Gm47594, Ddx50, Herc4, ENSMUSG00000052426, Cisd1, Gm49325, Arid3a,
Gpx4, Ndufs7, Dazap1, Atp8b3, Mrpl54, Pip5k1c, Nfyb, Bpifc, Hsp90b1, Igf1, Cradd, Gm47669, Atp2b1, Gm34574, Rap1b, Tmbim4, Ppm1h, Gm4178, Pym1, Zmat5, Uqcr10, Urgcp, Ube2d-ps, Tmed4, Gm11998,
Ikzf1, ENSMUSG00000085652, Fignl1, C1d, ENSMUSG00000085803, Gm12055, Fancl, Mtif2, Eml6, Med7, Ifi47, Slc36a3os, Zfp39, ENSMUSG00000086063, Btnl10, Gid4, Tvp23b, ENSMUSG00000085532, Snord118, Dlg4, Bcl6b, Rnasek, Arrb2, Ube2g1, Ankfy1,
Mnt, Srr, Smg6, Mir22, Rilp, Abr, Coro6, Phf12, Nek8, Mir7653, Rab11fip4os1, Adap2os, Slfn4, Ccl4, Acaca, Ints2, Gm11478, Ska2, Prr11, Srsf1, Gm11508, Akap1, Spop, Gm22059, Krtap2-4,
Gm12348, ENSMUSG00000065944, Spata32, Limd2, ENSMUSG00000075480, Abca6, Gm25364, Acox1, Ten1, Oxld1, Ccdc137, Hmga1b, Ccdc57, Fn3k, Ldah, Slc66a3, Nol10, ENSMUSG00000114024, Dld, ENSMUSG00000112865, F730043M19Rik, 9130015A21Rik, Arl4a, Heatr5a, Nubpl,
Sptssa, Nfkbia, Slc25a21, Nemf, 5830428M24Rik, Wdr89, Cox16, Med6, Sipa1l1, Gm47748, Nek9, Vipas39, Slirp, ENSMUSG00000079036, Adck1, Gm5655, Cpsf2, Ubr7, Gm20604, Gon7, Gm28051, Setd3, Ccnk, Ckb, Trmt61a,
Gdi2, Cdk13, Gm18131, Gpr141, H2ac14-ps, H2bc14, Vmn1r210, H2bc8, H2ac8, H4c2, ENSMUSG00000075029, ENSMUSG00000085603, Irf4, Gm47754, Gm34276, Cap2, ENSMUSG00000114752, Cenpp, Nol8, B4galt7, Zfp748, 9430065F17Rik, Lpcat1, Rhobtb3, Adgrv1,
Mef2c, Gfm2, Nsa2, ENSMUSG00000114414, 2310020H05Rik, Smn1, Erbin, Mir1904, Plk2, ENSMUSG00000109853, Anxa7, Usp54, Dennd6a, Uqcc5, Hacl1, Btd, Gm49387, Gm48917, Pnp2, Oxa1l, ENSMUSG00000115767, Prmt5, Cebpe, Ap1g2, Gmpr2,
Nedd8, Nup58, Gm5464, Egr3, Fhip2b, Rcbtb2, Htr2a, Gm48931, Tdrd3, Gm9275, Pibf1, Dis3, Commd6, Uchl3, ENSMUSG00000088971, Gpr18, Ttc33, ENSMUSG00000087532, Retreg1, Polr2k, Zfp706, ENSMUSG00000115547, Zhx2, Ndufb9, Tatdn1,
Gm7691, Gm2682, Myc, Cyrib, Phf20l1, ENSMUSG00000091412, Zfat, Zfp707, ENSMUSG00000116120, Gpaa1, Gm22107, Myh9, Foxred2, Il2rb, Triobp, Eif3l, Polr2f, 1700088E04Rik, Tmem184b, Siral2, Gramd4, Gm38144, Wnt1, Gm25999, Gm49458,
Gm17349, ENSMUSG00000115938, Krt8, Itgb7, Atf7, Zfp263, Naa60, Dnaja3, Mettl22, Bfar, Pphln1-ps1, Marf1, Ppm1f, Hic2, Gm49573, Gm49684, Ephb3, Gm49582, Bcl6, Gm37419, Pigz, Gm49731, 1600019K03Rik, Pla1a, Atp6v1a,
Usf3, Tbc1d23, Gm10791, A930006K02Rik, Gm49625, Gm48978, A630089N07Rik, BC002059, 9530082P21Rik, E4f1, Traf7, Jmjd8, Pgap6, Fam234a, Cuta, ENSMUSG00000116884, Nudt3, ENSMUSG00000117171, Cdkn1a, Gm26885, Tbc1d22b, Gm28052, ENSMUSG00000086534, Psmb8, Btnl2,
Tsbp1, ENSMUSG00000082103, Rnf5, Stk19-ps1, Nelfe, Skic2, ENSMUSG00000096022, Ddx39b, Gm22589, Mrps18b, Ppp1r10, ENSMUSG00000092317, Rnf39, Slc35b2, Sgo1, Chaf1a, Trip10, Adgre1, Ppp4r1, Washc1, Rab12, Haao, Lrpprc, Epas1, Pigf,
Cript, Fbxo11, Esco1, Rbbp8, Garem1, ENSMUSG00000092124, Paip2, Gm50163, Pura, Pcdhgc5, Hdac3, Rell2, Eif3j2, ENSMUSG00000093208, Dcp2, Trim36, Grpel2, 1500015A07Rik, Spink13, ENSMUSG00000114210, Cfap53, ENSMUSG00000118294, Gm50209, Tmx3, Tmem134,
Fibp, Ap5b1, Naa40, Uqcc3, Ints5, Ganab, Incenp, ENSMUSG00000118100, Cdc37l1, Rcl1, Cd274, Brd10, Gm50373, Ranbp6, Minpp1, Gm54639, Rnls, Ankrd1, Marchf5, Ubtd1, BC037704, Dnmbp, Ldb1, Slc68a1, Cnnm2,
Dusp5, Gm50394, Gm32441, Zfp950, Dclre1c, ENSMUSG00000087485, Gm13261, Il15ra, ENSMUSG00000098575, Mastl, Uap1l1, Fut7, Tmem141, Snora17, Surf2, Surf1, Ttf1, Miga2, Lrsam1, Snora65, ENSMUSG00000087187, Rc3h2, Gm25081, Gm14035, ENSMUSG00000084938,
4930555B11Rik, Cd302, Dnajc10, Ssrp1, P2rx3, Phf21a, Slc35c1, ENSMUSG00000085261, Cd82, A930018P22Rik, Lin7c, Gm28183, Gpr176, Srp14, Dnajc17, Zfyve19, Snap23, Haus2, Lrrc57, Cdan1, Shf, Ctxn2, Trpm7, Astl, Fahd2a,
Idh3b, Gpcpd1, Mkks, Slx4ip, Gm56450, Dtd1, Gm11759, ENSMUSG00000001768, Gzf1, 1700003F12Rik, Trp53inp2, Acss2, Rab5if, Dsn1, Rbl1, Eya2, Nelfcd, Prelid3b, Gm37647, ENSMUSG00000088229, C030034L19Rik, Pag1, Gm38335, Gm29137, Sec62,
ENSMUSG00000097786, Mfn1, 1700017G19Rik, Intu, Lxn, Gm24150, Etfdh, 4930579G24Rik, Gm26771, Crabp2, Glmp, Slc25a44, Lamtor2, ENSMUSG00000104333, Adam15, Ube2q1, Tpm3, Lysmd1, Scnm1, Sec22b, Gm15999, Gm5544, Trim45, Sike1, Dennd2c,
Gm25009, I830077J02Rik, 2010016I18Rik, Or11i1, Stxbp3, Slc25a24, Gm19391, Extl2, Slc30a7, Vcam1, 1700061I17Rik, Gm43607, Casp6, Sec24b, Ostc, Adh7, Gbp5, Pkn2, Gm43646, 4930519L02Rik, Bcl10, 4930503B20Rik, ENSMUSG00000048652, Fubp1, Zzz3,
Msh4, Gm26456, Ubxn2b, Otud6b, 4930480G23Rik, C9orf72, ENSMUSG00000084828, ENSMUSG00000082008, Smu1, Rnf38, 1700055D18Rik, Gm829, Tdrd7, Nr4a3, Orm2, Kdm4c, ENSMUSG00000085482, Elavl2, Atg4c, Itgb3bp, Pgm1, Gm12801, Acot11, Lrp8, Osbpl9,
Gm12951, Elovl1, Gm12898, Ppt1, Trit1, ENSMUSG00000087307, Yrdc, 1110065P20Rik, Csf3r, Adprs, Ago1, 5730409E04Rik, Sfpq, Gjb4, Rbbp4, Zbtb8os, Rab42, Stx12, ENSMUSG00000086850, Rps6ka1, Tmem50a, Rsrp1, Pnrc2, Phf13, Plch2,
Cdk11b, Gm16023, Ccnl2, Abcb1b, Gm5106, Hgf, A630072M18Rik, Snhg26, Klhl7, Nub1, 1700096K18Rik, Nom1, ENSMUSG00000101678, Gtf3c2, Pisd, Rnf4, Fam193a, Rgs12, Bloc1s4, Gm43701, Slc2a9, Rab28, Ppargc1a, Rell1, Guf1,
ENSMUSG00000107291, Abraxas1, Gm43514, Zfp644, Gm28039, Evi5, Pigg, Gm43081, Idua, Zfp605, Ddx51, Noc4l, Gm17122, Rfc5, ENSMUSG00000086075, Oas2, Mapkapk5, Adam1a, Gm42878, Psmd9, Cdk2ap1, Ssc4d, Ift22, Fbxo24, Lrch4,
Zfp68, Gm42815, C130050O18Rik, Lfng, Tnrc18, Gm43378, Daglb, Tecpr1, Gm43267, Bri3, Atp5mf, Gm15739, Gm42788, Vps50, 1700019G24Rik, Tfec, Capza2, Atp6v1f, Bpgm, Npy, Snx10, Tigd2, Gm4761, Chmp3, ENSMUSG00000107406,
Immt, Gm44771, Usp39, Rnf181, Suclg1, Dok1, Loxl3, Anxa4, Rab43, Edem1, Gm26982, Pparg, Raf1, ENSMUSG00000107994, Gm43863, Zfp9, Adipor2, Erc1, ENSMUSG00000107600, Ndufa9, Itfg2, Gm43982, Gm43984, Gm17089, Gpr19,
2810454H06Rik, Cdkn1b, Ptpro, Mrps35, Tarm1, Rpl28, Zfp628, Zfp865, Zfp787, Gm45069, 1810019N24Rik, Chmp2a, C5ar2, Ccdc9, Qpctl, Snrpd2, ENSMUSG00000108854, Smg9, Gm53033, Pinlyp, B9d2, Ccdc97, ENSMUSG00000087371, Map4k1, Eif3k,
Zfp146, Gm5113, Tmem147, Tmem147os, Cebpa, Gm45091, Cep89, Faap24, Zfp975, Etfb, Etfbl, 2310002F09Rik, Klk1b7-ps, Trpm4, ENSMUSG00000076036, Gtf2h1, Hps5, Gm37613, Klf13, Mir6416, 1810008I18Rik, ENSMUSG00000086628, AU020206, Sec11a, Il16,
Hikeshi, Clns1a, Rsf1os2, Lrrc32, Slco2b1, Pgm2l1, Gm34821, Stard10, Numa1, Xntrpc, Rnf121, Xndc1, Trim6, Cavin3, Gm45819, Rnf141, Arl6ip1, Gm44652, ENSMUSG00000108979, Xpo6, Il27, ENSMUSG00000108382, ENSMUSG00000064429, Sephs2, Gm44729,
Inpp5f, ENSMUSG00000086108, Gm35147, Glrx3, Taldo1, Ctsd, Tnni2, ENSMUSG00000073778, Stxbp2, Atp11a, Agpat5, Ikbkb, Gpat4, ENSMUSG00000103925, Golga7, Adam3, Fnta, Erlin2, ENSMUSG00000109880, Prag1, Mtus1, Lrp2bp, Ankrd37, Wwc2, Slc18a1,
Zfp930, Atp13a1, Ano8, Gm45820, Hmox1, Gm45449, Tecr, Ptger1, Ddx39a, Get3, Psme3ip1, Rspry1, Kifc3, Pdp2, Aars1, Znrf1, Gan, Gm45747, ENSMUSG00000104484, 2810013P06Rik, Chmp1a, Spata33, Cdk10, Def8, Afg3l1
